NF-kappa-B-p38 signaling pathway (NFKB-p38 pathway)
Therapeutic Target Database, clinical trial target



Drugs by highest clinical status
Phase 1: VGX-1027 (inhibitor)
